Organism: Homo sapiens
Source: miEAA, NPInter mature

microRNAs (37):
- hsa-miR-182-3p
- hsa-miR-7153-5p
- hsa-miR-532-3p
- hsa-miR-379-3p
- hsa-miR-1306-3p
- hsa-miR-190a-5p
- hsa-miR-3184-3p
- hsa-miR-219a-5p
- hsa-miR-146b-5p
- hsa-miR-362-5p
- hsa-miR-486-3p
- hsa-miR-340-5p
- hsa-miR-320c
- hsa-miR-449a
- hsa-miR-449b-3p
- hsa-miR-452-3p
- hsa-miR-92a-1-5p
- hsa-miR-320b
- hsa-miR-34c-5p
- hsa-miR-335-3p
- hsa-miR-1271-3p
- hsa-miR-143-3p
- hsa-miR-92b-3p
- hsa-miR-367-3p
- hsa-miR-145-3p
- hsa-miR-181b-3p
- hsa-miR-320d
- hsa-miR-1298-5p
- hsa-miR-34a-3p
- hsa-miR-214-5p
- hsa-miR-4782-5p
- hsa-miR-96-5p
- hsa-miR-371a-3p
- hsa-miR-25-3p
- hsa-miR-212-5p
- hsa-miR-146a-3p
- hsa-miR-190b-5p

microRNA set: RDH13
